# antennal lobe projection neuron

Organism: Drosophila melanogaster
Source: Alliance of Genome Resources curated wild-type expression

Interneuron whose dendrite innervates the antennal lobe (larval or adult) and whose axon innervates some higher brain center (generally the mushroom body calyx and/or lateral horn).

Genes expressed here (13):
- Chi (Chip): (pupal stage P5(ii), immunohistochemistry) PMID:17276922
- ChAT (Choline acetyltransferase): (adult stage, in situ reporter) PMID:22323813
- Gad1 (Glutamic acid decarboxylase 1): (adult stage, in situ reporter) PMID:22323813
- SK (small conductance calcium-activated potassium channel): (adult stage, immunohistochemistry) PMID:21957252
- Wnt5 (Wnt oncogene analog 5): (pupal stage P5, immunohistochemistry) PMID:25378162
- per (period): (adult stage, in situ reporter) PMID:22323813
- pain (painless): (adult stage, in situ reporter) PMID:22073144; (adult stage, immunohistochemistry) PMID:22073144
- VGlut (Vesicular glutamate transporter): (adult stage, in situ reporter) PMID:22323813
- Ten-a (Tenascin accessory): (adult stage, immunohistochemistry) PMID:22425994
- drl (derailed): (pupal stage P5, immunohistochemistry) PMID:25378162
- Ten-m (Tenascin major): (adult stage, immunohistochemistry) PMID:22425994
- tim (timeless): (adult stage, in situ reporter) PMID:22323813
- hh (hedgehog): (pupal stage, in situ reporter) PMID:20850015

Further genes annotated to more specific terms (21):
- Gr5a (Gustatory receptor 5a)
- acj6 (abnormal chemosensory jump 6)
- vvl (ventral veins lacking)
- zfh2 (Zn finger homeodomain 2)
- Mmp2 (Matrix metalloproteinase 2)
- kra (krasavietz)
- hth (homothorax)
- Lim1 (LIM homeobox 1)
- Eaat2 (Excitatory amino acid transporter 2)
- fru (fruitless)
- me31B (maternal expression at 31B)
- Tmc (Transmembrane channel-like)
- Toll-6 (Toll-6)
- DIP-gamma (Dpr-interacting protein gamma)
- Tdc2 (Tyrosine decarboxylase 2)
- Ntan1 (N-terminal amidohydrolase 1)
- tup (tailup)
- ct (cut)
- RhoGAP18B (Rho GTPase activating protein at 18B)
- ptc (patched)
- Trpgamma (Transient receptor potential cation channel gamma)

Identifier: FBbt:00007422
Synonyms: ALPN
Parent terms: is a projection neuron
Child terms with annotated genes: larval antennal lobe projection neuron (1); uniglomerular antennal lobe projection neuron (11); multiglomerular antennal lobe projection neuron (6); unilateral antennal lobe projection neuron (9); bilateral antennal lobe projection neuron (1); antennal lobe projection neuron to mushroom body (12); adult antennal lobe projection neuron (26); antennal lobe projection neuron adPN (7); antennal lobe projection neuron vPN (7); antennal lobe projection neuron of ALl1 lineage (8)
